Organism: Canis lupus familiaris
Source: Gene Ontology annotations
Aspect: cellular component
Evidence codes: IBA biological aspect of ancestor; IEA electronic annotation

Genes annotated directly (3):
- VAC14 (VAC14 component of PIKFYVE complex): part of, IEA; IBA
- FIG4 (FIG4 phosphoinositide 5-phosphatase): part of, IEA
- PIKFYVE (phosphoinositide kinase, FYVE-type zinc finger containing): part of, IEA

GO term: PAS complex
A phosphatidylinositol kinase complex that contains a phosphatidylinositol-3-phosphate 5-kinase subunit (Fab1p in yeast; PIKFYVE in mammals), a kinase activator, and a phosphatase, and may also contain additional proteins; it is involved in regulating the synthesis and turnover of phosphatidylinositol 3,5-bisphosphate. In mammals the complex is composed of PIKFYVE, FIG4 and VAC14. In yeast it is composed of Atg18p, Fig4p, Fab1p, Vac14p and Vac7p.
Identifier: GO:0070772
Parent terms: is a transferase complex, transferring phosphorus-containing groups; is a membrane protein complex; part of vacuolar membrane
